Organism: Homo sapiens
Source: miEAA, miRPathDB GO Molecular function mature

microRNAs (9):
hsa-miR-106b-3p, hsa-miR-138-5p, hsa-miR-199a-5p, hsa-miR-200c-5p, hsa-miR-29b-3p, hsa-miR-422a, hsa-miR-4757-3p, hsa-miR-625-3p, hsa-miR-6749-5p

microRNA set: oxidoreductase activity acting on paired donors with incorporation or reduction of molecular oxygen
